glial cell-derived neurotrophic factor receptor signaling pathway (GO:0035860)
Mus musculus, miEAA, GO Annotations indirect mature

microRNAs (10):
mmu-miR-344e-3p, mmu-miR-344d-3p, mmu-miR-703, mmu-miR-27b-3p, mmu-miR-297a-5p, mmu-miR-128-3p, mmu-miR-27a-3p, mmu-miR-875-3p, mmu-miR-410-3p, mmu-miR-181a-5p
